# G-rich strand telomeric DNA binding

Organism: Saccharomyces cerevisiae S288C
Source: Gene Ontology annotations
Aspect: molecular function
Evidence codes: IBA biological aspect of ancestor

Binding to G-rich, single-stranded, telomere-associated DNA.

Genes annotated directly (1):
- CDC13 (telomere-binding protein CDC13): enables, IBA

Identifier: GO:0098505
Parent terms: is a single-stranded telomeric DNA binding
